GO term: eukaryotic translation initiation factor 4F complex assembly
Species: Saccharomyces cerevisiae S288C
Database: Gene Ontology annotations
Description: The aggregation, arrangement and bonding together of a set of components to form the eukaryotic translation initiation factor 4F complex.
Identifier: GO:0097010
Synonyms: eIF-4F assembly; eIF4F assembly
Parent terms: is a protein-containing complex assembly
Aspect: biological process
Evidence codes: IBA biological aspect of ancestor; IGI genetic interaction; IMP mutant phenotype

Genes annotated directly (1):
- TIF3 (Tif3p): involved in, IGI with TIF4632 PMID:23184954; IGI with TIF4631 PMID:23184954; IMP (has input TIF1) PMID:23184954; IMP (has input TIF4632) PMID:23184954; 1 more
